megalencephalic leukoencephalopathy with subcortical cysts 1
Danio rerio, Alliance of Genome Resources disease annotations

A megalencephalic leukoencephalopathy with subcortical cysts characterized by early-onset macrocephaly and delayed-onset neurologic deterioration, including cerebellar ataxia, spasticity, epilepsy, and mild cognitive decline, that has material basis in homozygous or compound heterozygous mutation in the MLC1 gene on chromosome 22q13.

Identifier: DOID:0080316
Synonyms: MLC1; MLC1-RELATED CONDITION; Van Der Knaap disease
Parent terms: is a autosomal recessive disease; is a megalencephalic leukoencephalopathy with subcortical cysts
Evidence codes: IEA electronic annotation

Associated genes (1):
- mlc1 (modulator of VRAC current 1): implicated via orthology, IEA based on MLC1 (Hsa), Mlc1 (Mmu)
